Organism: Canis lupus familiaris
Source: Gene Ontology annotations
Aspect: biological process
Evidence codes: IEA electronic annotation; ISS sequence or structural similarity

Genes annotated directly (2):
- USP11 (ubiquitin specific peptidase 11): involved in, IEA; ISS
- USP37 (ubiquitin specific peptidase 37): involved in, IEA; ISS

Genes annotated directly: involved in, IEA (78):
- A0A8I3MBE8
- A0A8I3NBQ5
- A0A8I3NC61
- A0A8I3S643
- ATXN3 (ataxin 3)
- BAP1 (BRCA1 associated deubiquitinase 1)
- CYLD (CYLD lysine 63 deubiquitinase)
- DESI2 (desumoylating isopeptidase 2)
- JOSD1 (Josephin domain containing 1)
- JOSD2 (Josephin domain containing 2)
- LOC119868881 (ubiquitin carboxyl-terminal hydrolase 17-like protein 6)
- LOC119869165 (ubiquitin carboxyl-terminal hydrolase 17-like protein 6)
- LOC119869187 (ubiquitin carboxyl-terminal hydrolase 17-like protein 6)
- LOC119874734 (ubiquitin carboxyl-terminal hydrolase 17-like protein 6)
- LOC119877067 (ubiquitin carboxyl-terminal hydrolase 17-like protein 6)
- LOC119878356 (ubiquitin carboxyl-terminal hydrolase 17-like protein 6)
- LOC119878383 (ubiquitin carboxyl-terminal hydrolase 17-like protein 6)
- LOC119878700 (ubiquitin carboxyl-terminal hydrolase 17-like protein 6)
- LOC119878915 (ubiquitin carboxyl-terminal hydrolase 17-like protein 6)
- OTUB1 (OTU deubiquitinase, ubiquitin aldehyde binding 1)
- OTUB2 (OTU deubiquitinase, ubiquitin aldehyde binding 2)
- OTUD1 (OTU deubiquitinase 1)
- OTUD3 (OTU deubiquitinase 3)
- OTUD4 (OTU deubiquitinase 4)
- OTUD5 (OTU deubiquitinase 5)
- OTUD6A (OTU deubiquitinase 6A)
- OTUD6B (OTU deubiquitinase 6B)
- OTUD7A (OTU deubiquitinase 7A)
- STAMBP (STAM binding protein)
- STAMBPL1 (STAM binding protein like 1)
- TNFAIP3 (TNF alpha induced protein 3)
- UCHL1 (ubiquitin C-terminal hydrolase L1)
- UCHL3 (ubiquitin C-terminal hydrolase L3)
- UCHL5 (ubiquitin C-terminal hydrolase L5)
- USP1 (ubiquitin specific peptidase 1)
- USP10 (ubiquitin specific peptidase 10)
- USP12 (ubiquitin specific peptidase 12)
- USP13 (ubiquitin specific peptidase 13)
- USP14 (ubiquitin specific peptidase 14)
- USP15 (ubiquitin specific peptidase 15)
- USP16 (ubiquitin specific peptidase 16)
- USP18 (ubiquitin specific peptidase 18)
- USP19 (ubiquitin specific peptidase 19)
- USP2 (ubiquitin specific peptidase 2)
- USP20 (ubiquitin specific peptidase 20)
- USP21 (ubiquitin specific peptidase 21)
- USP22 (ubiquitin specific peptidase 22)
- USP24 (ubiquitin specific peptidase 24)
- USP25 (ubiquitin specific peptidase 25)
- USP26 (ubiquitin specific peptidase 26)
- USP28 (ubiquitin specific peptidase 28)
- USP3 (ubiquitin specific peptidase 3)
- USP30 (ubiquitin specific peptidase 30)
- USP31 (ubiquitin specific peptidase 31)
- USP32 (ubiquitin specific peptidase 32)
- USP33 (ubiquitin specific peptidase 33)
- USP34 (ubiquitin specific peptidase 34)
- USP35 (ubiquitin specific peptidase 35)
- USP36 (ubiquitin specific peptidase 36)
- USP38 (ubiquitin specific peptidase 38)
- USP39 (ubiquitin specific peptidase 39)
- USP4 (ubiquitin specific peptidase 4)
- USP40 (ubiquitin specific peptidase 40)
- USP42 (ubiquitin specific peptidase 42)
- USP43 (ubiquitin specific peptidase 43)
- USP44 (ubiquitin specific peptidase 44)
- USP46 (ubiquitin specific peptidase 46)
- USP47 (ubiquitin specific peptidase 47)
- USP48 (ubiquitin specific peptidase 48)
- USP49 (ubiquitin specific peptidase 49)
- USP5 (ubiquitin specific peptidase 5)
- USP50 (ubiquitin specific peptidase 50)
- USP53 (ubiquitin specific peptidase 53)
- USP54 (ubiquitin specific peptidase 54)
- USP7 (ubiquitin specific peptidase 7)
- USP8 (ubiquitin specific peptidase 8)
- YOD1 (YOD1 deubiquitinase)
- ZRANB1 (zinc finger RANBP2-type containing 1)

Further genes annotated to more specific terms (15):
- ABRAXAS1 (abraxas 1, BRCA1 A complex subunit)
- ABRAXAS2 (abraxas 2, BRISC complex subunit)
- FUNDC2 (FUN14 domain containing 2)
- LOC610150 (lys-63-specific deubiquitinase BRCC36-like)
- MINDY1 (MINDY lysine 48 deubiquitinase 1)
- MINDY2 (MINDY lysine 48 deubiquitinase 2)
- MINDY3 (MINDY lysine 48 deubiquitinase 3)
- MINDY4 (MINDY lysine 48 deubiquitinase 4)
- MINDY4B (MINDY family member 4B)
- OTUD7B (OTU deubiquitinase 7B)
- OTULIN (OTU deubiquitinase with linear linkage specificity)
- PSMD14 (proteasome 26S subunit, non-ATPase 14)
- SHMT2 (serine hydroxymethyltransferase 2)
- SPATA2 (spermatogenesis associated 2)
- VCPIP1 (valosin containing protein interacting protein 1)

GO term: protein deubiquitination
The removal of one or more ubiquitin groups from a protein.
Identifier: GO:0016579
Synonyms: deubiquitination; protein deubiquitinylation; protein deubiquitylation
Parent terms: is a protein modification by small protein removal
Child terms with annotated genes: monoubiquitinated protein deubiquitination (5); protein K29-linked deubiquitination (4); protein K11-linked deubiquitination (10); protein K6-linked deubiquitination (2); protein K63-linked deubiquitination (21); protein K48-linked deubiquitination (20); protein deubiquitination involved in ubiquitin-dependent protein catabolic process (4); protein linear deubiquitination (3); protein K27-linked deubiquitination (4); protein K33-linked deubiquitination (5)
